# pattern recognition receptor signaling pathway (GO:0002221)

Organism: Drosophila melanogaster
Source: FlyEnrichr library GO Biological Process 2018
Set type: genes annotated to a Gene Ontology biological process

Genes (9):
GNBP2 GNBP1 Toll-9 Tehao GNBP3 MstProx Toll-7 Toll-4 Tl
